Organism: Sus scrofa
Source: Gene Ontology annotations
Aspect: biological process
Evidence codes: IBA biological aspect of ancestor; IEA electronic annotation; ISS sequence or structural similarity

Genes annotated directly (6):
- PPIA (peptidylprolyl isomerase A): involved in, ISS; IEA
- SBDS (SBDS ribosome maturation factor): involved in, IEA
- LOC100520680 (platelet factor 4): involved in, ISS
- CX3CR1 (C-X3-C motif chemokine receptor 1): involved in, IEA
- GPR183 (G protein-coupled receptor 183): involved in, IBA; IEA
- GPR25 (G protein-coupled receptor 25): involved in, IEA

Further genes annotated to more specific terms (68):
DPEP1, CCR1, PTN, SYK, CCR2, PPIB, AMCF-II, GBF1, CXADR, CCL3L1, TRPM2, TGFB2, MDK, TRPM4, CCL25, ITGB2, LOC100737180, CCL4, S100A8, LOC100515345, CXCL13, GPR35, CCL16, CXCL11, XCL1,
PIKFYVE, ANXA1, CCL11, JAML, GAS6, CXCL2, CXCL16, SCG2, CCL19, PDGFB, MSMP, LOC100124654, SLC12A2, CYP7B1, CXCL10, EDNRB, S100A9, TAFA4, LOC110260995, PPBP, A0A8W4F6C3, GPR15LG, CXCL8, CCL2, TNFSF11,
HSD3B7, CKLF, LOC100525396, CCL5, CCL27, EDN2, PTPRO, CHGA, PLA2G1B, FLT1, CCL26, ALOX5, CXCL9, CCL8, CH25H, A0A287BFR1, NINJ1, CCL22

GO term: leukocyte chemotaxis
The movement of a leukocyte in response to an external stimulus.
Identifier: GO:0030595
Synonyms: immune cell chemotaxis; leucocyte chemotaxis
Parent terms: is a leukocyte migration; is a cell chemotaxis
Child terms with annotated genes: leukocyte chemotaxis involved in inflammatory response (4); dendritic cell chemotaxis (4); monocyte chemotaxis (11); mast cell chemotaxis (1); macrophage chemotaxis (8); lymphocyte chemotaxis (16); granulocyte chemotaxis (44)
